CEACAM5 (Homo sapiens): relations recorded in curated interaction databases

CEACAM5 interacts with CD209 (BioGRID) [PMID 21515679]; CEACAM1 (IntAct/BioGRID) [PMID 21982860]; CEACAM6 (IntAct/BioGRID) [PMID 21982860]; DISP3 (HPRD) [PMID 16169070]; DPP4 (IntAct) [PMID 27489282]; ESR1 (IntAct/BioGRID) [PMID 31527615]; ESR2 (BioGRID) [PMID 29509190]; EWSR1 (BioGRID/HPRD) [PMID 16189514]; FNDC5 (BioGRID) [PMID 33961781]; HNRNPM (HPRD) [PMID 11406629]; SELE (IntAct/DIP) [PMID 19889975]; SOSTDC1 (BioGRID) [PMID 32801337]; UQCC2 (IntAct/BioGRID) [PMID 21988832].